GO term: vascular endothelial growth factor binding
Species: Drosophila melanogaster
Database: Gene Ontology annotations
Description: Binding to a vascular endothelial growth factor.
Identifier: GO:0038085
Synonyms: VEGF binding
Parent terms: is a growth factor binding
Aspect: molecular function
Evidence codes: IPI physical interaction

Genes annotated directly (1):
- Pvr (PDGF- and VEGF-receptor related): enables, IPI with Pvf1 PMID:11595182
